microRNA set: Fc-epsilon receptor I complex (GO:0032998)
Species: Mus musculus
Database: miEAA, GO Annotations indirect mature

microRNAs (10):
- mmu-miR-297b-3p
- mmu-miR-323-3p
- mmu-miR-466a-3p
- mmu-miR-466d-3p
- mmu-miR-466e-3p
- mmu-miR-466n-3p
- mmu-miR-467f
- mmu-miR-467g
- mmu-miR-669f-3p
- mmu-miR-669m-3p
